Organism: Homo sapiens
Source: miEAA, miRPathDB GO Molecular function mature

microRNAs (3):
- hsa-let-7c-3p
- hsa-miR-3680-3p
- hsa-miR-196b-5p

microRNA set: cyclic-nucleotide phosphodiesterase activity
